Organism: Homo sapiens
Source: Human Phenotype Ontology gene annotations

Genes with this phenotype in their diseases (6):
- SPTLC1 (serine palmitoyltransferase long chain base subunit 1): Hereditary sensory and autonomic neuropathy type 1 (ORPHA:36386, occasional)
- ATL3 (atlastin GTPase 3): neuropathy, hereditary sensory, type 1F (OMIM:615632, 5/7); Hereditary sensory and autonomic neuropathy type 1 (ORPHA:36386, occasional)
- SPTLC2 (serine palmitoyltransferase long chain base subunit 2): Hereditary sensory and autonomic neuropathy type 1 (ORPHA:36386, occasional)
- ATL1 (atlastin GTPase 1): Hereditary sensory and autonomic neuropathy type 1 (ORPHA:36386, occasional)
- NTRK1 (neurotrophic receptor tyrosine kinase 1): Hereditary sensory and autonomic neuropathy type 4 (ORPHA:642, frequent); hereditary sensory and autonomic neuropathy type 4 (OMIM:256800)
- ELP1 (elongator acetyltransferase complex subunit 1): Riley-Day syndrome (OMIM:223900)

Phenotype: Neuropathic arthropathy
Identifier: HP:0002821
Synonyms: Charcot arthropathy; Charcot joint
Parent terms: is a Arthropathy
